# primary gonial cell

Organism: Drosophila melanogaster
Source: FlyBase phenotype annotations (phenotypic class, or the anatomical structure affected)

Daughter of a male germline stem cell. Unlike its sister, which will remain a stem cell, the primary gonial cell is displaced laterally from the hub cells, where it becomes enclosed by two 'cyst cells'. Morphology is much like its stem cell sister.

Genes whose perturbation gives this phenotype (3):
- OdsH (Ods-site homeobox): OdsH<0> PMID:23229314
- Pc (Polycomb): Pc<15> (somatic clone, spermatogenesis) PMID:28698559
- l(1)12 (lethal (1) 12): l(1)12<1> PMID:97511

Identifier: FBbt:00004934
Synonyms: gonialblast; primary spermatogonial cell
Parent terms: is a spermatogonium
